Transcription factor: NME2 (NME/NM23 nucleoside diphosphate kinase 2)
Species: Homo sapiens
Database: ChEA3 tissue library, colon
Content: genes co-expressed with the factor in samples of this tissue

Co-expressed genes (300):
MRPS2 NOB1 POLD2 IMP4 MRPL37 SIVA1 PSMC4 PAFAH1B3 SNRPE FEN1 IFRD2 RCC1 NME1 TMEM147 THOP1 TK1 SNRPC PYCR1 RPS5 DYNC2I2 EIF5A HMBS CCT3 NHP2 PHB1
FANCG TEDC2 POP7 MRPS34 CCT4 CHCHD2 MCM2 DOHH GADD45GIP1 PUF60 CCDC86 POLR2C PA2G4 PES1 PKMYT1 CDK2 SNRPB NUTF2 PRMT5 XRCC6 AP2S1 CCNB2 FBL MRPS26 NPM3
CDC20 SNRPA MRPS7 YDJC WDR18 PSMB6 HDHD5 PSMA7 CTU2 BCS1L EXOSC4 MRPL38 RRP9 CDC45 TIMCC ADISSP BYSL DDX56 TBL3 FKBP4 MRPS24 GCSH ZWINT POLD1 TRAP1
BIRC5 CCDC137 PCNA PSMB3 PRMT1 CDCA5 H2AX SAPCD2 SUMO2 SMPD4 KIF22 SORD PRR7 PPIA MRPS12 UBE2S NUP85 TOMM40 MRTO4 PPP1R14B PTPA TOMM5 LONP1 H2AZ1 CCNO
ENOPH1 PDAP1 RRP1 ASF1B CDCA8 LIG1 PSMA1 PSMB2 RUVBL2 TRMT112 LSM4 PDF BCL2L12 IMPDH2 PTGES2 ZNF593 GPS1 PEX10 ALYREF VARS1 PLK1 APRT GINS2 PSMD3 MAD2L1
ZNF205 CDT1 TOMM34 ZNHIT2 SFXN4 MRPL18 BTF3 PSMB7 RPUSD1 BANF1 MRPL58 TROAP TRIP13 CENPN CCT7 POMGNT2 ABCF2 JPT2 FKBPL MRGBP DONSON PBK CACYBP STIP1 ATAD3A
GRWD1 CENPA STOML2 WDR5 MAD2L2 NEIL2 MCAT PRPF31 MED27 GEMIN4 MCM6 MDH2 RPSA C1QBP EPOP GRPEL1 KIF2C TRMT1 F12 STMN1 NUBP2 WDR46 DSCC1 AHCY PPIL1
PELP1 DTYMK RAN FAM241B BOP1 PFDN6 CDCA4 MACROD1 PARK7 RFC2 BUD23 TTC4 KNSTRN MCM7 DDN CBX3 CDK4 DUS3L GCAT DNAJC9 SLC25A22 CCNQ POLE3 KPNA2 NCAPH
POLR2E AHSA1 SARS2 MTFP1 MCM5 LRFN4 NXT1 TIMM44 ILF2 PPIH B4GALT2 CDK1 PSMC3 TARBP2 DGCR6L LMNB2 RAD54L AARSD1 MANEAL MZT2A C1orf53 HMGB2 CCNA2 UNG TRAPPC2L
MLST8 SGTA AURKB SIGMAR1 UBE2T SHMT2 NT5C3B MRPL11 CHCHD6 THOC3 EBNA1BP2 CSTF2 UBE2I XTBD1 MALSU1 PTTG1 SELENOH MND1 NUSAP1 SNRPD3 SLC4A2 KIF20A SLC25A10 GRHPR PRC1
SURF2 KIFC1 RAC3 NOC2L RFC4 EIF3I PPP5C HAGHL LAGE3 PIMREG SNRNP25 TEAD4 ISL2 HROB SPOUT1 TMEM203 MRPS18B MEN1 MRPL28 TP73 TOMM22 PAICS ELK1 NR2C2AP JMJD8
PSMG1 TSSC4 OIP5 RPL38 LRP3 ERI3 RPS19 RRS1 NSUN5 FDX2 GTF2H4 EEF2KMT BCCIP TSSK5P MYG1 MRPL20 HOXB7 ZMYND19 PTDSS2 BBLN RPL22L1 PAQR4 RFC5 UBE2C MAGEF1
